# Abnormal Myeloblast Morphology/Development MP:0002414

Organism: Mus musculus
Source: Enrichr library MGI Mammalian Phenotype Level 4 2024
Set type: genes associated with a phenotype
Resource: http://www.informatics.jax.org/

Genes (9):
- Fgf2 (fibroblast growth factor 2)
- CHRFAM7A
- Cbl (Cbl proto-oncogene)
- Csf3r (colony stimulating factor 3 receptor)
- Alox15 (arachidonate 15-lipoxygenase)
- Myb (Myb proto-oncogene, transcription factor)
- Cbfb (core binding factor beta)
- Kmt2e (lysine (K)-specific methyltransferase 2E)
- Csf2rb (colony stimulating factor 2 receptor, beta, low-affinity (granulocyte-macrophage))
